Organism: Homo sapiens
Source: miEAA, NPInter mature

microRNAs (2):
hsa-miR-199a-5p, hsa-miR-203a-3p

microRNA set: RGS17
